ARHGAP29 (Homo sapiens): relations recorded in MSigDB transcription factor motif sets

ARHGAP29 has its expression controlled by RFX1; TEAD1.